GO term: ubiquitin protein ligase binding
Species: Mus musculus
Database: Gene Ontology annotations
Description: Binding to a ubiquitin protein ligase enzyme, any of the E3 proteins.
Identifier: GO:0031625
Synonyms: ubiquitin ligase binding
Parent terms: is a ubiquitin-like protein ligase binding
Aspect: molecular function
Evidence codes: EXP inferred from experiment; IBA biological aspect of ancestor; IDA direct assay; IEA electronic annotation; IPI physical interaction; ISO sequence orthology; ISS sequence or structural similarity

Genes annotated directly (55):
- Apbb1 (amyloid beta precursor protein binding family B member 1): enables, IPI with UniProtKB:Q3TEL6 (occurs in cortex) PMID:25342469; ISO
- Apc (APC, WNT signaling pathway regulator): enables, ISO PMID:18076571
- Asb4 (ankyrin repeat and SOCS box-containing 4): enables, IDA PMID:17636018
- Atxn3 (ataxin 3): enables, IPI with Stub1 PMID:21855799; IEA; ISO
- Aurka (aurora kinase A): enables, IPI with Chfr (has input Chfr) PMID:15793587
- Axin1 (axin 1): enables, IPI with Rnf111 (has input Rnf111) PMID:16601693; IPI with Rnf111 (part of positive regulation of transforming growth factor beta receptor signaling pathway) PMID:16601693; IBA; IEA; 1 more
- Axin2 (axin 2): enables, IPI with Rnf111 (has input Rnf111) PMID:16601693; IBA; ISO
- Bag2 (BCL2-associated athanogene 2): enables, IPI with UniProtKB:A6HD62 PMID:19228967
- Bid (BH3 interacting domain death agonist): enables, IPI with UniProtKB:Q96J02 PMID:20392206
- Bok (BCL2-related ovarian killer): enables, IPI with Amfr PMID:26949185
- Cacybp (calcyclin binding protein): enables, EXP (has input Siah1a) PMID:15996101; IPI with Siah1a PMID:15996101; IEA; IBA
- Crk (Crk proto-oncogene, adaptor protein): enables, IPI with Cbl PMID:9447983
- Cul4b (cullin 4B): enables, IEA; IBA
- Dlg3 (discs large MAGUK scaffold protein 3): enables, IPI with Nedd4 (has input Nedd4) PMID:21920314; IPI with PR:Q8CFI0 (has input PR:Q8CFI0) PMID:21920314
- Fbxw7 (F-box and WD-40 domain protein 7): enables, ISS; ISO
- Flt3 (FMS-like tyrosine kinase 3): enables, IPI with Rnf126 PMID:23418353
- Ggn (gametogenetin): enables, IPI with Fancl (has input Fancl) PMID:23451117; IBA
- Hltf (helicase-like transcription factor): enables, IEA; ISO PMID:25023518
- Ikbke (inhibitor of kappaB kinase epsilon): enables, IPI with Trim6 (occurs in lung; part of cellular response to virus) PMID:24882218; IEA; ISO
- Myc (Myc proto-oncogene, bHLH transcription factor): enables, IPI with Trim6 (occurs in embryonic stem cell; occurs in perinuclear region of cytoplasm; occurs in nucleus) PMID:22328504
- Myod1 (myogenic differentiation 1): enables, IPI with Fbxo22 (has input Fbxo22) PMID:19319192
- Pacrg (PARK2 co-regulated): enables, IPI with Prkn PMID:14532270; IEA; ISO
- Pax6 (paired box 6): enables, IPI with Trim11 PMID:18628401
- Pdlim2 (PDZ and LIM domain 2): enables, IPI with Mkrn2 PMID:28378844
- Per3 (period circadian clock 3): enables, IPI with UniProtKB:Q9UKB1 PMID:15917222; IPI with UniProtKB:Q9Y297 PMID:15917222
- Pias1 (protein inhibitor of activated STAT 1): enables, IPI with Trim32 PMID:16816390
- Pias2 (protein inhibitor of activated STAT 2): enables, IPI with Trim32 PMID:16816390
- Pias4 (protein inhibitor of activated STAT 4): enables, IPI with Trim32 PMID:16816390; IEA; ISO
- Pou5f1 (POU domain, class 5, transcription factor 1): enables, IPI with Wwp2 PMID:15047715; ISO
- Rhobtb3 (Rho-related BTB domain containing 3): enables, IBA
- Scn5a (sodium channel, voltage-gated, type V, alpha): enables, IPI with PR:Q8CFI0 (has input PR:Q8CFI0) PMID:32175648; IEA; ISO
- Shprh (SNF2 histone linker PHD RING helicase): enables, IEA; ISO PMID:25023518
- Ski (ski proto-oncogene): enables, ISS; ISO; IEA
- Slf1 (SMC5-SMC6 complex localization factor 1): enables, IPI with UniProtKB:Q9NS91 PMID:22036607; IEA; ISO
- Sncaip (synuclein, alpha interacting protein (synphilin)): enables, ISS; IBA; ISO
- Sorbs1 (sorbin and SH3 domain containing 1): enables, IPI with UniProtKB:P22681 PMID:9447983
- Spopl (speckle-type BTB/POZ protein-like): enables, IBA
- Sting1 (stimulator of interferon response cGAMP interactor 1): enables, IPI with Trim56 PMID:21074459
- Stub1 (STIP1 homology and U-Box containing protein 1): enables, IPI with Ube2w PMID:21855799; IPI with Atxn3 PMID:21855799; IEA; ISO
- Stx8 (syntaxin 8): enables, IPI with Hectd3 PMID:18821010
- Sumo1 (small ubiquitin-like modifier 1): enables, ISS; ISO
- Sumo2 (small ubiquitin-like modifier 2): enables, ISS; ISO
- Tdpoz9 (TD and POZ domain containing 9): enables, IBA
- Trib1 (tribbles pseudokinase 1): enables, IDA PMID:20410507; IEA
- Trib2 (tribbles pseudokinase 2): enables, IDA PMID:20410507; IEA
- Trib3 (tribbles pseudokinase 3): enables, IPI with Cop1 PMID:16794074; IDA PMID:20410507; IEA
- Trp53 (transformation related protein 53): enables, IPI with D7Ertd443e PMID:24240685; IPI with Mdm2 PMID:24240685; ISO; IEA
- Ube2a (ubiquitin-conjugating enzyme E2A): enables, IDA PMID:17462990; ISO
- Ube2b (ubiquitin-conjugating enzyme E2B): enables, IDA (has input Ubr2) PMID:14585983; IDA (has input Ubr3) PMID:17462990; IEA; ISO
- Ube2w (ubiquitin-conjugating enzyme E2W (putative)): enables, IPI with Stub1 PMID:21855799; IEA; ISO
- Ubox5 (U box domain containing 5): enables, IPI with Ube2l3 PMID:11274149; IBA; IEA; ISO
- Usp19 (ubiquitin specific peptidase 19): enables, IPI with UniProtKB:O60337 PMID:25088257
- Usp9x (ubiquitin specific peptidase 9, X chromosome): enables, IPI with Marchf7 PMID:18410486
- Wbp1l (WW domain binding protein 1 like): enables, IPI with Wwp1 (has input Wwp1) PMID:31845480; IPI with Itch (has input Itch) PMID:31845480; IPI with PR:Q8CFI0 (has input PR:Q8CFI0) PMID:31845480; IPI with Wwp2 (has input Wwp2) PMID:31845480
- Zfp746 (zinc finger protein 746): enables, IPI with Prkn PMID:21376232

Genes annotated directly: enables, IEA; ISO (154):
Actg1 Acvr1b Aicda Ambra1 Arih1 Arrb1 Arrb2 Arrdc1 Atp6v0c Bag4 Bag6 Bcl2 Blzf1 Brca1 Calr Caml Casc3 Casp8 Cbs Cct2 Cd40 Cdkn1a Chek2 Ckb Dbt
Derl1 Dnaja1 Dnm1l Dtx1 Egfr Egr2 Elob Erbb3 Erlin2 Faf1 Faf2 Fancl Fbxo7 Foxo1 Fzd4 Fzd5 Fzd6 Fzd8 Gpi1 Gpr37 Gsk3b H13 Hapstr1 Hdac6 Herc2
Hsp90aa1 Hsp90ab1 Hspa1l Hspa5 Hspa9 Hspbp1 Hspd1 Ikbkg Jag1 Jun Kcnq1 Kdm4a Laptm5 Limk1 Lrpprc Mc1r Mc4r Mdm2 Mfhas1 Mfn2 Mid1 Moap1 Mul1 Nae1 Ndufs2
Nedd8 Nek6 Nfe2l2 Nfkbia Ngfr Nkd2 Otub1 Pa2g4 Patz1 Per1 Pml Ppargc1a Prkar1a Prkar2b Prkn Prr5l Psma3 Psmd1 Rala Ralb Rb1 Rbx1 Rela Rffl Rigi
Ripk1 Rnf186 Rnf20 Rnf31 Rnf34 Rnf40 Rnf8 Rpa2 Rpl11 Rpl23 Rraga Rtn4 Scamp3 Slc25a5 Smad1 Smad2 Smad3 Smad5 Smad6 Smc6 Smg5 Snx9 Sqstm1 Syt11 Tcp1
Tmbim6 Tnfrsf1b Tpi1 Traf1 Traf2 Traf3 Traf4 Traf5 Trim28 Triobp Tsg101 Tuba1b Tubb5 Txnip Ube2g1 Ube2j1 Ube2j2 Ube2n Ube2t Ubxn1 Uqcrc1 Usp2 Usp25 Vcp Wrap53
Xrcc5 Yod1 Ywhae Ywhaz

Genes annotated directly: enables, ISO (63):
Abcb1a, Abcb1b, Abi2, Actn4, Atf6, Bag1, Cdkn1b, Ctnnb1, Cxcr4, Daxx, Dio2, Dnajb2, Eif4e2, Elobl, Erbb2, Grk2, Hspa1a, Hspa1b, Hspa8, Ifi204, Ifi205, Ifi211, Jak1, Kcnh2, Kcnq3,
Laptm4b, Lyn, Magea2, Magea4, Magea5, Magea9, Mndal, Parp1, Pcbp2, Pik3r1, Polr2a, Prdx6, Prdx6b, Prkaca, Prkacb, Prkar2a, Ptk2b, Ptpn22, Rad18, Rangap1, Rpl5, Sipa1l1, Slc67a1, Slf2, Spart,
Spopfm2, Srprb, Syk, Tank, Tnfrsf14, Tnk2, Ube2l3, Ubxn7, Uchl1, Usp13, Vcl, Washc1, Xbp1

Genes annotated directly: enables, IBA; IEA; ISO (6):
- Det1 (DET1 partner of COP1 E3 ubiquitin ligase)
- Gabarap (gamma-aminobutyric acid receptor associated protein)
- Gabarapl1 (GABA type A receptor associated protein like 1)
- Gabarapl2 (GABA type A receptor associated protein like 2)
- Ltbr (lymphotoxin B receptor)
- Trim37 (tripartite motif-containing 37)

Genes annotated directly: enables, ISO; IEA (14):
Bag5, Becn1, Glmn, Grik2, Hif1a, Map3k7, Nploc4, Pink1, Sh3kbp1, Smad7, Tgfbr1, Tollip, Ubash3b, Wfs1

Genes annotated directly: enables, ISS; IEA; ISO (8):
Ankra2 Aup1 Bcl10 Clu Dazap2 Hapstr2 Nlk Ube2k

Genes annotated directly: enables, IBA; ISO (14):
- Ccdc50 (coiled-coil domain containing 50)
- Fate1 (fetal and adult testis expressed 1)
- Fhit (fragile histidine triad gene)
- Jkamp (JNK1/MAPK8-associated membrane protein)
- Map1lc3a (microtubule-associated protein 1 light chain 3 alpha)
- Map1lc3b (microtubule-associated protein 1 light chain 3 beta)
- Spop (speckle-type BTB/POZ protein)
- Spopfm3 (speckle-type BTB/POZ protein family member 3)
- Tdpoz1 (TD and POZ domain containing 1)
- Tdpoz2 (TD and POZ domain containing 2)
- Tdpoz3 (TD and POZ domain containing 3)
- Tdpoz4 (TD and POZ domain containing 4)
- Tdpoz5 (TD and POZ domain containing 5)
- Tdpoz8 (TD and POZ domain containing 8)

Genes annotated directly: enables, IEA; IBA; ISO (5):
Cul1, Cul2, Cul3, Cul4a, Cul5

Genes annotated directly: enables, IEA (4):
Cul9 Cul7 Erlin1 Cacul1
